Set: SUCLG1
Species: Homo sapiens
Database: Harmonizome dataset Pathway Commons Protein-Protein Interactions
Description: succinate-CoA ligase, alpha subunit. This gene encodes the alpha subunit of the heterodimeric enzyme succinate coenzyme A ligase. This enzyme is targeted to the mitochondria and catalyzes the conversion of succinyl CoA and ADP or GDP to succinate and ATP or GTP. Mutations in this gene are the cause of the metabolic disorder fatal infantile lactic acidosis and mitochondrial DNA depletion. [provided by RefSeq, Feb 2010] (NCBI Entrez Gene Database, 8802)
Link: http://www.ncbi.nlm.nih.gov/gene/8802
Set type: interacting protein
Association: protein-protein associations from low-throughput or high-throughput protein-protein interaction data
Measurement: association by data aggregation

Genes (604):
AASS, ABCA1, ABCA9, ABCB1, ABCB7, ABRA, ACACA, ACACB, ACOT8, ACTC1, ACTL6A, ADAMTS20, ADNP, AGK, AGPAT1, AHNAK, AHNAK2, AIFM2, AJAP1, AKAP8, AKAP8L, ALDH18A1, ALDH1B1, ALPK3, ANLN,
AP4B1, ARF4, ARFGAP1, ARG1, ARHGEF2, ARID4B, ARID5B, ARL1, ASS1, ATM, ATP1A1, ATP2A2, ATP5F1C, ATP5MF, ATP5PO, ATP6V1D, AURKAIP1, BAHCC1, BCR, BICRA, BPTF, BRD10, BRWD1, BUB1, C1QBP,
C4A, CACNA1G, CALCOCO2, CALD1, CAVIN3, CBFB, CCM2L, CCN1, CCT2, CCT3, CCT4, CCT5, CCT6A, CCT8, CDC26, CDC42EP1, CDK1, CDK5RAP2, CDV3, CENPV, CEP170, CEP55, CEPT1, CFAP91, CFL1,
CHAF1B, CHCHD1, CHD4, CHMP1B, CHTF18, CKAP4, CLEC11A, CLSTN1, CNOT11, CNOT4, CNTN5, COPG1, COPG2, CPSF2, CROCC, CSE1L, CSF1, CSMD2, CTBP1, CTR9, CYBA, CYP2U1, DACT1, DAP3, DDX1,
DDX20, DDX24, DDX3X, DDX47, DDX51, DDX52, DENND3, DENND6B, DHX15, DHX58, DIMT1, DIP2B, DIRAS2, DNAH8, DNAJA2, DNAJA3, DNAJB12, DNAJB6, DPM1, DUSP15, DYNC1H1, DYNC1LI1, DYNLRB1, E2F1, ECT2,
EEF1G, EFTUD2, EHHADH, EIF3E, EIF3I, EIF4A1, EIF4ENIF1, ELFN1, ELP1, EP400, EPC1, ERBIN, ERCC3, ERP44, ETFA, ETV3, ETV6, EXOSC1, FAF2, FAM117B, FANCD2, FANCM, FASTKD1, FBL, FBXW7,
FBXW8, FERMT3, FLNA, FN1, FOSL2, FOXC2, FRMD6, FRMPD4, FZD10, FZR1, GABRR1, GADD45GIP1, GANAB, GCDH, GCN1, GEMIN5, GFPT1, GPR158, GSK3B, GTF2I, GTF3C1, GTF3C2, GTF3C3, GTF3C4, H1-1,
H2AC4, H2AZ1, H2BC13, H2BC14, H3-3A, HACL2, HADHB, HASPIN, HCFC2, HDAC1, HDAC2, HELLS, HIGD1A, HIRA, HK1, HNF4A, HNRNPA0, HNRNPC, HNRNPF, HNRNPK, HOXA10, HOXB5, HSD17B4, HSPB1, HSPD1,
HSPH1, HUWE1, IDH3A, IDH3B, IDH3G, IGF2BP1, IGF2BP2, IL16, IL1B, IMMT, INSM1, IPO13, IPO4, IPO7, IPO9, IQGAP2, IQGAP3, IRAK1, IRS4, ITGAL, JUN, KALRN, KANK2, KARS1, KCNG3,
KGD4, KIAA0319, KIF12, KIF20B, KLF10, KMT2A, KPNA2, KPNA4, KPNB1, LBX2, LCN12, LGALS1, LGALS7B, LIMS1, LMNA, LONP1, LOX, LRP1B, LRPPRC, LUZP1, MAGEB10, MAGI1, MAP1A, MAP3K1, MAP3K5,
MAP3K7, MAP7D1, MAPKAP1, MARS1, MAST4, MATN4, MAX, MCF2L2, MCM4, MCM7, MCTP2, MED12L, MFHAS1, MIB1, MIDEAS, MMS19, MOGS, MRGBP, MRPL1, MRPL10, MRPL11, MRPL12, MRPL13, MRPL14, MRPL15,
MRPL16, MRPL17, MRPL18, MRPL19, MRPL2, MRPL20, MRPL21, MRPL22, MRPL23, MRPL24, MRPL27, MRPL28, MRPL3, MRPL30, MRPL32, MRPL33, MRPL34, MRPL35, MRPL36, MRPL37, MRPL38, MRPL39, MRPL4, MRPL40, MRPL41,
MRPL42, MRPL43, MRPL44, MRPL45, MRPL46, MRPL47, MRPL48, MRPL49, MRPL50, MRPL51, MRPL52, MRPL53, MRPL54, MRPL55, MRPL58, MRPL9, MRPS10, MRPS11, MRPS12, MRPS14, MRPS15, MRPS16, MRPS17, MRPS18A, MRPS18B,
MRPS18C, MRPS21, MRPS22, MRPS23, MRPS24, MRPS25, MRPS26, MRPS27, MRPS28, MRPS30, MRPS31, MRPS33, MRPS34, MRPS35, MRPS5, MRPS6, MRPS7, MRPS9, MRTFA, MSH2, MSH3, MSH6, MTRF1, MTRF1L, MUC3A,
MUC5AC, MYBBP1A, MYC, MYO18A, MYO1D, MYO5C, MYO9A, MYO9B, NAIP, NAV3, NCOR1, NCOR2, NDUFA5, NDUFA8, NDUFS1, NDUFS2, NDUFS3, NEK9, NFIL3, NOMO2, NONO, NOP56, NPC1L1, NPR1, NPTX2,
NRDC, NUCLEOLIN, NUP133, NUP153, NUP98, OAT, OBSCN, OPHN1, OTUD4, OXCT1, P4HA1, PADI2, PALD1, PCBP1, PCBP2, PDHA2, PDLIM4, PDS5B, PELO, PFDN2, PGD, PHF20, PHF6, PITX2, PKM,
PLA2G4A, PLEKHH1, PLK1, PLOD2, PLOD3, PML, POLD1, POLE, POLG, POLR2A, POLR2B, POLR3A, POP4, PPA2, PPIP5K2, PPP1CA, PPP2R3B, PPP6C, PPT1, PREX2, PRG4, PRKAR1B, PRKDC, PRPF6, PRR11,
PRRC2A, PSMA1, PSMA2, PSMA3, PSMA4, PSMA5, PSMA7, PSMB1, PSMB3, PSMB4, PSMB5, PSMC1, PSMC2, PSMC3, PSMC4, PSMC6, PSMD2, PSMD3, PSMD4, PSME4, PTBP1, PTCD3, PTGES2, PTPN14, QPCTL,
RAB11FIP5, RAD50, RAF1, RAG1, RALGAPA1, RANBP2, RBFA, RBFOX2, RBM10, RBM39, RFC2, RFC3, RFC5, RFX7, RIF1, RIMS2, RNGTT, RNH1, RPL26L1, RPN1, RPN2, RPP30, RPRD2, RPS16, RPS2,
RPS21, RPS27L, RRM1, RRP1B, RUNX1, RUNX2, RUVBL1, RUVBL2, S100A16, SACS, SAMD9L, SARS1, SBNO2, SDF4, SDHA, SEC11C, SEC61A1, SELENBP1, SEPTIN11, SEPTIN9, SERPINH1, SETX, SGO2, SH3RF1, SHANK2,
SHE, SHOC2, SIPA1L3, SKP1, SLC25A1, SLC25A10, SLC25A11, SLC25A12, SLC25A13, SLIT2, SMARCA5, SMARCC1, SMC2, SMC4, SMC6, SMTN, SMYD4, SNRNP200, SNRPD2, SNRPF, SNX19, SPATA31H1, SPTLC1, SQOR, SQSTM1,
SSR4, ST6GALNAC6, SUCLA2, SUCLG2, SUMO2, SYNE1, TAF1, TAF2, TBL2, TCP1, TDG, TENM2, TEX2, TMEM131L, TMPO, TMPRSS11A, TNFRSF18, TNPO1, TNR, TNS2, TOP1, TOP2A, TPH1, TPP1, TRABD2A,
TRAK1, TRAP1, TRIM28, TRMT1L, TRPM1, TRRAP, TTC27, TUBA4A, TUBB3, TUBB6, TUBG1, TUBGCP2, TUFM, TXN, U2SURP, UBA1, UBA52, UBC, UBE3C, UBR2, UBTF, UQCRFS1, USP10, USP36, USP48,
WDFY3, WDR77, WIPF1, XKRX, XPO1, XPO5, XPOT, XRCC5, XRCC6, XRN1, XYLT1, YAF2, YWHAB, YWHAE, YWHAQ, ZBTB18, ZBTB40, ZC3H18, ZC3H7B, ZFHX3, ZNF106, ZNF121, ZNF281, ZNF354B, ZNF541,
ZNF586, ZNF703, ZNF740, ZZEF1
